Organism: Homo sapiens
Source: Harmonizome
Disease- or phenotype-causing gene mutations for heritable human diseases or phenotypes curated from biomedical publications

PPP2R2B (spinocerebellar ataxia 12)
CTNS (cystinosis, atypical nephropathic)
ROBO2 (vesicoureteral reflux 2)
ANTXR2 (hyaline fibromatosis syndrome)
PLP1 (pelizaeus-merzbacher disease; OMIM mapping confirmed by DO. [SN]. (Human Disease Ontology, DOID_3210))
AMPD2 (?spastic paraplegia 63)
EPB41 (elliptocytosis-1)
CLCN2 (leukoencephalopathy with ataxia)
IMPDH1 (retinitis pigmentosa 10)
NSDHL (child syndrome; CHILD syndrome (Congenital Hemidysplasia with Ichthyosiform nevus and Limb Defects, CS) is an X-linked dominant genodermatosis characterized by unilateral inflammatory and scaling skin lesions with ipsilateral visceral and limb anomalies. (Orphanet Rare Disease Ontology, Orphanet_139))
GATA6, NKX2-6 (persistent truncus arteriosus)
LIPH (hypotrichosis 7)
PPR1 (photoparoxysmal response 1)
VUR7 (vesicoureteral reflux 7)
ANKS6 (nephronophthisis 16)
LAMC3 (cortical malformations, occipital)
CPN1 (carboxypeptidase n deficiency)
HCCS (microphthalmia, syndromic 7)
MNX1 (currarino syndrome)
NIPBL (cornelia de lange syndrome 1)
MVK (hyper-igd syndrome; Hyperimmunoglobinemia D with periodic fever (HIDS) is a rare autoinflammatory disease characterized by periodic attacks of fever and a systemic inflammatory reaction (cervical lymphadenopathy, abdominal pain, vomiting, diarrhea, arthralgias and skin signs). (Orphanet Rare Disease Ontology, Orphanet_343))
LMNA, ZMPSTE24 (restrictive dermopathy, lethal)
ATXN7 (spinocerebellar ataxia 7)
NOG (symphalangism, proximal)
EMX2, SHH, SIX3 (schizencephaly; The presence of a cleft in the cerebral cortex unilaterally or bilaterally, usually located in the frontal area. (Human Phenotype Ontology, HP_0010636))
NOG (tarsal-carpal coalition syndrome; An autosomal dominant disease that is characterized by fusion of the carpals, tarsals, and phalanges, short first metacarpals causing brachydactyly; and humeroradial fusion. (Human Disease Ontology, DOID_0050789))
ACTA2 (moyamoya disease 5)
PYGM (mcardle disease)
PON1 ({microvascular complications of diabetes 5})
KNG1 ([kininogen deficiency]; Reduction in the amount of kininogen, which functions as a cofactor in the contact phase of the intrinsic blood coagulation cascade. (Human Phenotype Ontology, HP_0005527))

Collection: OMIM Gene-Disease Associations
